# arugosin biosynthetic process

Organism: Aspergillus nidulans FGSC A4
Source: Gene Ontology annotations
Aspect: biological process
Evidence codes: IMP mutant phenotype

The chemical reactions and pathways resulting in the formation of arugosin.

Genes annotated directly (1):
- mdpG: acts upstream of or within, IMP PMID:21658102

Identifier: GO:1900587
Synonyms: arugosin anabolism; arugosin biosynthesis; arugosin formation; arugosin synthesis
Parent terms: is a secondary metabolite biosynthetic process
